# CREB3L4 (cAMP responsive element binding protein 3 like 4)

Organism: Homo sapiens
Source: ChEA3 tissue library, prostate
Content: genes co-expressed with the factor in samples of this tissue

Co-expressed genes (300):
PRLH, CAMK1, AC110299.5, AC011742.3, TMEM89, AC016700.6, XXCOS-LUCA11.5, MTATP6P13, MTND4P11, UCN, CIMIP2C, RP11-26H16.4, VN1R20P, OR7E91P, DPPA2P2, BOLA2P2, AC097523.1, CCDC185, VAX2, SMARCE1P6, AXDND1, GJC2, ABCG5, SPINK8, MTND4P23,
SNX25P1, SNTG2, RPSAP26, HMGB1P27, FTOP1, AC105402.3, RP11-401N16.2, ECEL1, CRYBA2, RP11-565P22.6, TSTD1, RP11-694I15.7, ANKRD53, AC121251.1, KCNK12, CHCHD2P5, RP11-585F1.6, CAPN9, TACR1, RP11-1029M24.4, ADGRF3, RP11-565J7.1, FANCD2OS, AC105402.2, EMX1,
RP11-798K23.5, AC006461.2, TIMM8AP1, ZPBP2, NPPC, AC140076.1, ASPRV1, AC109829.1, CTD-2248H3.1, MTCO1P17, RFX8, CTD-2195M15.1, MTARC2, C1orf115, CFAP65, CFAP90, HMGB1P31, TRIM61, RP11-72M10.4, RP5-1061H20.3, CDK15, ATP5MC2P3, KLHDC8A, CTD-2015H6.2, RP11-175B9.2,
HMGB3P3, CDK4P1, CPA3, RP1-130G2.1, RP11-349N19.2, RP11-365O16.5, LYG1, RP11-562I5.2, MTCO1P21, DDTP1, ECEL1P2, C3orf22, RPL7P18, CPO, PRR13P1, GPR75-ASB3, RP11-669B18.1, RP11-466G12.2, APOC4, IL17B, VSX1, SEPHS2P1, AC093162.5, GUSBP6, ZMYND10,
NXPH2, MGARP, OFCC1, RP11-287D1.3, TMEM198, RP11-488L18.3, RPL23AP36, PLAC8L1, RPL17P17, BEST2, DUSP5P1, M1AP, AC090945.1, RP11-517B11.6, CTA-215D11.4, RORC, HOXD1, GS1-304P7.2, AC073415.2, RPL18AP7, RP11-395P16.1, AC006011.4, OXER1, PJVK, CLEC4F,
FOSL1P1, RP11-478C6.1, FMO3, MTATP6P26, AP000687.1, MTCO3P9, TMED10P2, RP11-708J19.3, SLC23A3, AC007679.4, HAPLN2, IL38, CFAP100, MAS1L, AC132008.1, ESPNL, RP11-426K3.1, KCNK2, SEPHS1P6, VN1R13P, RP11-373N24.2, RP11-83A24.1, MAP10, RP4-682E18.1, DCLK3,
METAP1D, RPS17P1, RP4-801G22.3, CTXN3, AC007279.2, TMEM150B, CTD-2522B17.8, AQP12A, PDCL3P6, MTND4LP17, RP4-633H17.2, ROPN1, MTND3P16, BTN1A1, AC092578.1, SNAI1P1, FAM170A, LAMTOR5P1, RP3-336K20__B.2, RP11-270B14.1, RP4-771M4.2, LIN28AP1, RP11-480D4.4, AC009060.2, RP11-122G18.9,
MRPS18AP1, AC007969.4, CYCSP12, AC016561.1, AQP12B, AC092159.1, FAM78B, RP11-724O16.1, TMEM81, CTD-2593A12.3, SLC6A7, RP11-756P10.1, AC012512.1, AC096649.1, RP11-478C6.6, RP11-690C23.3, TUBA5P, ACOT12, SLC6A1, MTCO2P21, SLC34A1, RP11-562I5.1, RDH8, DUX4L9, NDUFAF4P3,
HSD3BP3, CTC-563A5.4, MTND5P28, RXFP3, MRPL50P1, SLAMF1, BRD9P2, ARPC3P2, C1orf185, RPL3P13, PDIA5, LCE5A, Z95704.3, CTC-447K7.1, TEX44, AC125238.3, RP11-136I13.1, MRPL57P3, LARP1P1, AC108463.2, TSPAN1, BCL2L12P1, CHRND, UBL5P3, DPPA2P3,
RP11-731C17.1, MCEE, GCKR, FAHD2CP, PDCL3P4, RAB6D, CTD-2301A4.1, RP3-522D1.2, TMEM42, MSGN1, RPL6P9, RP11-447H19.4, ELOCP21, CATSPERE, RPL7P17, PFN4, ZNF501, AC138517.6, CYB561D2, RP11-299J3.6, MCFD2P1, RP11-92K2.2, RP11-332L8.1, ASS1P7, RP5-837O21.2,
MPZ, FAM228A, RP11-451H23.1, PABPC1P7, OR14L1, PNPLA5, RP11-690I21.1, RP11-440D17.5, DPM3, RP11-369K17.2, H1-8, AC005041.11, AC092933.3, RP11-98D18.7, CXCR2P1, AC092798.2, COLQ, TNN, GTF3AP1, NR1I2, NPY5R, GS1-304P7.1, LINGO4, CYCSP4, AC069213.4,
P4HTM, DUTP6, OR13Z3P, AC073410.1, OR7E122P, PRSS46P, HELT, UBTFL8, GPR160, CFAP206, COX6B1P5, RBMXP4, IHH, DAP3P2, FUCA1P1, RP11-348H3.2, RP11-492I2.1, AC013264.1, COL6A6, SPZ1, AOX2P, KRT8P15, C2orf15, RP11-488L18.6, KLHDC9
